regulation of ossification (GO:0030278)
Mus musculus, miEAA, GO Annotations indirect mature

microRNAs (115):
mmu-miR-3572-3p, mmu-miR-466p-5p, mmu-miR-141-3p, mmu-miR-466e-3p, mmu-miR-324-3p, mmu-miR-204-5p, mmu-miR-1929-5p, mmu-miR-466f-3p, mmu-miR-466k, mmu-miR-6945-3p, mmu-miR-374b-5p, mmu-miR-27a-3p, mmu-miR-3062-5p, mmu-miR-467f, mmu-miR-30b-5p, mmu-miR-340-5p, mmu-miR-7217-5p, mmu-miR-362-3p, mmu-miR-5101, mmu-miR-9-5p, mmu-miR-466q, mmu-miR-106b-5p, mmu-miR-671-3p, mmu-miR-504-5p, mmu-miR-338-5p,
mmu-miR-1195, mmu-miR-124-3p, mmu-miR-2861, mmu-miR-6927-3p, mmu-miR-3473c, mmu-miR-200c-3p, mmu-miR-1930-5p, mmu-miR-224-5p, mmu-miR-7b-5p, mmu-miR-17-5p, mmu-miR-466a-5p, mmu-miR-669c-3p, mmu-miR-3971, mmu-miR-686, mmu-miR-5119, mmu-miR-466n-3p, mmu-miR-15a-5p, mmu-miR-6951-5p, mmu-miR-133a-3p, mmu-miR-142a-5p, mmu-miR-3067-5p, mmu-miR-200b-3p, mmu-miR-370-3p, mmu-miR-466a-3p, mmu-miR-150-5p,
mmu-miR-155-5p, mmu-miR-3059-5p, mmu-miR-511-3p, mmu-miR-146b-5p, mmu-miR-3065-5p, mmu-miR-467g, mmu-miR-425-5p, mmu-miR-211-5p, mmu-miR-691, mmu-miR-669f-3p, mmu-miR-297b-3p, mmu-miR-466i-5p, mmu-miR-539-5p, mmu-miR-1198-5p, mmu-miR-138-5p, mmu-miR-3082-3p, mmu-miR-7233-3p, mmu-miR-344e-3p, mmu-miR-466d-3p, mmu-miR-455-3p, mmu-miR-378a-3p, mmu-miR-337-3p, mmu-miR-466e-5p, mmu-miR-7013-3p, mmu-miR-30c-5p,
mmu-miR-338-3p, mmu-miR-709, mmu-miR-741-3p, mmu-miR-30e-5p, mmu-miR-30a-5p, mmu-miR-344f-5p, mmu-miR-34b-3p, mmu-miR-34c-5p, mmu-miR-329-3p, mmu-miR-470-5p, mmu-miR-136-5p, mmu-miR-669m-3p, mmu-miR-301b-3p, mmu-miR-466l-5p, mmu-miR-7026-5p, mmu-miR-410-3p, mmu-miR-7042-3p, mmu-miR-125b-2-3p, mmu-miR-20a-5p, mmu-miR-3076-5p, mmu-miR-466d-5p, mmu-miR-129-5p, mmu-miR-186-5p, mmu-miR-344d-3p, mmu-miR-493-3p,
mmu-miR-7648-5p, mmu-miR-1187, mmu-miR-669b-5p, mmu-miR-448-5p, mmu-miR-466i-3p, mmu-miR-7035-3p, mmu-miR-384-5p, mmu-miR-181a-5p, mmu-miR-3108-5p, mmu-miR-23a-3p, mmu-miR-3089-5p, mmu-miR-30d-5p, mmu-miR-335-3p, mmu-miR-1950, mmu-miR-146a-5p
